Organism: Danio rerio
Source: Gene Ontology annotations
Aspect: biological process
Evidence codes: IBA biological aspect of ancestor; ISS sequence or structural similarity

Genes annotated directly (2):
- dclre1b (DNA cross-link repair 1B): involved in, ISS
- terf2 (telomeric repeat binding factor 2): involved in, IBA

GO term: telomeric loop formation
The process in which linear telomeric DNA is remodeled into duplex loops, by the invasion of a 3' single-stranded overhang into the duplex region.
Identifier: GO:0031627
Synonyms: T loop biosynthesis; T loop formation; t-loop biosynthesis; t-loop formation
Parent terms: is a telomere maintenance
